Organism: Macaca mulatta
Source: Gene Ontology annotations
Aspect: molecular function
Evidence codes: IBA biological aspect of ancestor; IEA electronic annotation; ISS sequence or structural similarity

Genes annotated directly (1):
- GMDS: enables, IEA; ISS; IBA

GO term: GDP-mannose 4,6-dehydratase activity
Catalysis of the reaction: GDP-alpha-D-mannose = GDP-4-dehydro-6-deoxy-alpha-D-mannose + H2O.
Identifier: GO:0008446
Parent terms: is a hydro-lyase activity
